microRNA set: STX1A
Species: Homo sapiens
Database: miEAA, miRTarBase mature

microRNAs (32):
hsa-miR-1237-5p, hsa-miR-1249-5p, hsa-miR-128-1-5p, hsa-miR-128-2-5p, hsa-miR-1321, hsa-miR-149-3p, hsa-miR-26b-5p, hsa-miR-3154, hsa-miR-335-5p, hsa-miR-34a-5p, hsa-miR-3919, hsa-miR-4488, hsa-miR-4510, hsa-miR-4641, hsa-miR-4697-5p, hsa-miR-4728-5p, hsa-miR-4739, hsa-miR-4756-5p, hsa-miR-6127, hsa-miR-6129, hsa-miR-6130, hsa-miR-6133, hsa-miR-6770-5p, hsa-miR-6781-5p, hsa-miR-6785-5p,
hsa-miR-6797-5p, hsa-miR-6804-5p, hsa-miR-6846-5p, hsa-miR-6848-5p, hsa-miR-6883-5p, hsa-miR-7160-3p, hsa-miR-7515
